peptide antigen stabilization
Bos taurus, Gene Ontology annotations

Any process involved in maintaining the structure and integrity of a peptide antigen and preventing it from being degraded.

Identifier: GO:0050823
Parent terms: is a peptide stabilization; part of antigen processing and presentation of peptide antigen
Aspect: biological process
Evidence codes: IEA electronic annotation

Genes annotated directly (1):
- TAPBP (TAP binding protein): involved in, IEA
